Organism: Homo sapiens
Source: DisGeNET, all sources
Class: Disease or Syndrome

Score 0.3 or more (1):
FUT2

Score below 0.1, mostly text-mined (17):
- ABO (ABO, alpha 1-3-N-acetylgalactosaminyltransferase and alpha 1-3-galactosyltransferase)
- IL2RG (interleukin 2 receptor subunit gamma)
- IL18 (interleukin 18)
- RAG2 (recombination activating 2)
- CCL5 (C-C motif chemokine ligand 5)
- SNCA (synuclein alpha)
- TLR4 (toll like receptor 4)
- USP14 (ubiquitin specific peptidase 14)
- G3BP1 (G3BP stress granule assembly factor 1)
- TLR7 (toll like receptor 7)
- ATG16L1 (autophagy related 16 like 1)
- FLVCR2 (FLVCR choline and putative heme transporter 2)
- NOD2 (nucleotide binding oligomerization domain containing 2)
- NBEAL1 (neurobeachin like 1)
- GSDMD (gasdermin D)
- NLRP3 (NLR family pyrin domain containing 3)
- CD300LF (CD300 molecule like family member f)

Disease: Infection caused by Norovirus
UMLS: C3534585
